Organism: Xenopus tropicalis
Source: Alliance of Genome Resources disease annotations
Evidence codes: IEA electronic annotation

Associated genes (1):
- xpnpep3 (X-prolyl aminopeptidase 3, mitochondrial): implicated via orthology, IEA based on ICP55 (Sce), XPNPEP3 (Hsa)

Disease: nephronophthisis-like nephropathy 1
A nephronophthisis that has material basis in homozygous mutation in the XPNPEP3 gene on chromosome 22q13.2.
Identifier: DOID:0111117
Synonyms: NPHPL1; XPNPEP3-RELATED CONDITION
Parent terms: is a nephronophthisis
